# protein kinase c binding

Organism: Homo sapiens
Source: Harmonizome dataset GO Molecular Function Annotations 2015
Set type: molecular function

Interacting selectively and non-covalently with protein kinase C. (Gene Ontology, GO_0005080)

Genes (47):
- ADAM9 (ADAM metallopeptidase domain 9)
- AKT1 (AKT serine/threonine kinase 1)
- AVPR1A (arginine vasopressin receptor 1A)
- AVPR1B (arginine vasopressin receptor 1B)
- C1QBP (complement C1q binding protein)
- CAVIN2 (caveolae associated protein 2)
- CAVIN3 (caveolae associated protein 3)
- DACT1 (dishevelled binding antagonist of beta catenin 1)
- DACT2 (dishevelled binding antagonist of beta catenin 2)
- DACT3 (dishevelled binding antagonist of beta catenin 3)
- DSP (desmoplakin)
- FEZ1 (fasciculation and elongation protein zeta 1)
- FLNA (filamin A)
- GLRX3 (glutaredoxin 3)
- GRK5 (G protein-coupled receptor kinase 5)
- HDAC5 (histone deacetylase 5)
- HDAC7 (histone deacetylase 7)
- HDAC9 (histone deacetylase 9)
- HINT1 (histidine triad nucleotide binding protein 1)
- HSPB1 (heat shock protein family B (small) member 1)
- IRS1 (insulin receptor substrate 1)
- ITGAV (integrin subunit alpha V)
- LDB3 (LIM domain binding 3)
- MARCKS (myristoylated alanine rich protein kinase C substrate)
- PARD3 (par-3 family cell polarity regulator)
- PARD6A (par-6 family cell polarity regulator alpha)
- PDLIM5 (PDZ and LIM domain 5)
- PICK1 (protein interacting with PRKCA 1)
- PKN1 (protein kinase N1)
- PKP2 (plakophilin 2)
- PLEK (pleckstrin)
- PRKCB (protein kinase C beta)
- PRKCSH (PRKCSH beta subunit of glucosidase II)
- RACK1 (receptor for activated C kinase 1)
- SDC4 (syndecan 4)
- SLC22A8 (solute carrier family 22 member 8)
- SQSTM1 (sequestosome 1)
- SRC (SRC proto-oncogene, non-receptor tyrosine kinase)
- TDG (thymine DNA glycosylase)
- TIRAP (TIR domain containing adaptor protein)
- TOP2A (DNA topoisomerase II alpha)
- TOP2B (DNA topoisomerase II beta)
- TRPV4 (transient receptor potential cation channel subfamily V member 4)
- TWF2 (twinfilin actin binding protein 2)
- UGT1A10 (UDP glucuronosyltransferase family 1 member A10)
- UGT1A7 (UDP glucuronosyltransferase family 1 member A7)
- YWHAG (tyrosine 3-monooxygenase/tryptophan 5-monooxygenase activation protein gamma)

Link: http://amigo.geneontology.org/amigo/term/GO:0005080
